alpha-glucan catabolic process
Pseudomonas aeruginosa PAO1, Gene Ontology annotations

The chemical reactions and pathways resulting in the breakdown of alpha-glucans.

Identifier: GO:0030980
Synonyms: alpha-glucan breakdown; alpha-glucan catabolism; alpha-glucan degradation
Parent terms: is a glucan catabolic process; is a alpha-glucan metabolic process
Aspect: biological process
Evidence codes: IBA biological aspect of ancestor

Genes annotated directly (1):
- PA2162 (malto-oligosyltrehalose synthase): involved in, IBA
